# MAGI2

Organism: Homo sapiens
Source: Harmonizome dataset Pathway Commons Protein-Protein Interactions
Set type: interacting protein
Association: protein-protein associations from low-throughput or high-throughput protein-protein interaction data
Measurement: association by data aggregation

membrane associated guanylate kinase, WW and PDZ domain containing 2. The protein encoded by this gene interacts with atrophin-1. Atrophin-1 contains a polyglutamine repeat, expansion of which is responsible for dentatorubral and pallidoluysian atrophy. This encoded protein is characterized by two WW domains, a guanylate kinase-like domain, and multiple PDZ domains. It has structural similarity to the membrane-associated guanylate kinase homologue (MAGUK) family. [provided by RefSeq, Jul 2008] (NCBI Entrez Gene Database, 9863)

Genes (18):
ACVR2A, ADGRB1, ADRB1, AMOTL1, ARRDC3, ATN1, CTNNB1, CTNND2, DLL1, DSCAML1, GRID2, PLXNB3, POLR2A, POLR2B, PTEN, RAPGEF2, SMAD3, TGFA

Link: http://www.ncbi.nlm.nih.gov/gene/9863
